Chrysiptera cyanea: curated Gene Ontology annotations
Source: UniProt-GOA
Evidence codes: ISS sequence or structural similarity

mRNA stabilization (biological process, GO:0048255)
- B8YGE0 (Glucagon / GIP / secretin / VIP family domain-containing protein): involved in, ISS

prolactin secretion (biological process, GO:0070459)
- B8YGE0: involved in, ISS
